microRNA set: TTC7B
Species: Homo sapiens
Database: miEAA, NPInter mature

microRNAs (82):
- hsa-miR-101-3p
- hsa-miR-1197
- hsa-miR-1207-3p
- hsa-miR-1237-3p
- hsa-miR-1248
- hsa-miR-125a-3p
- hsa-miR-1263
- hsa-miR-1266-5p
- hsa-miR-1279
- hsa-miR-1301-3p
- hsa-miR-130a-3p
- hsa-miR-138-2-3p
- hsa-miR-141-3p
- hsa-miR-144-3p
- hsa-miR-146a-3p
- hsa-miR-150-3p
- hsa-miR-16-2-3p
- hsa-miR-182-3p
- hsa-miR-183-3p
- hsa-miR-1911-3p
- hsa-miR-194-5p
- hsa-miR-195-3p
- hsa-miR-2117
- hsa-miR-216b-5p
- hsa-miR-221-3p
- hsa-miR-224-3p
- hsa-miR-23a-3p
- hsa-miR-23b-3p
- hsa-miR-23c
- hsa-miR-26a-1-3p
- hsa-miR-26a-2-3p
- hsa-miR-302a-3p
- hsa-miR-30c-1-3p
- hsa-miR-30c-2-3p
- hsa-miR-3131
- hsa-miR-3133
- hsa-miR-3145-3p
- hsa-miR-3155a
- hsa-miR-3163
- hsa-miR-3188
- hsa-miR-340-3p
- hsa-miR-375-3p
- hsa-miR-376c-3p
- hsa-miR-377-3p
- hsa-miR-379-3p
- hsa-miR-383-5p
- hsa-miR-410-3p
- hsa-miR-411-3p
- hsa-miR-4269
- hsa-miR-4273
- hsa-miR-4275
- hsa-miR-4316
- hsa-miR-448
- hsa-miR-484
- hsa-miR-485-3p
- hsa-miR-509-3p
- hsa-miR-510-5p
- hsa-miR-512-3p
- hsa-miR-513a-3p
- hsa-miR-514a-3p
- hsa-miR-514b-3p
- hsa-miR-518c-3p
- hsa-miR-542-3p
- hsa-miR-545-3p
- hsa-miR-548d-3p
- hsa-miR-548g-3p
- hsa-miR-548n
- hsa-miR-548t-5p
- hsa-miR-561-3p
- hsa-miR-577
- hsa-miR-578
- hsa-miR-611
- hsa-miR-618
- hsa-miR-623
- hsa-miR-630
- hsa-miR-643
- hsa-miR-758-3p
- hsa-miR-802
- hsa-miR-875-3p
- hsa-miR-888-3p
- hsa-miR-942-5p
- hsa-miR-944
